GO term: ascospore release from ascus
Species: Schizosaccharomyces pombe
Database: Gene Ontology annotations
Description: A developmental process that results in the discharge of ascospores from the ascus. Ascospore release may be active or passive.
Identifier: GO:0071998
Synonyms: ascospore liberation
Parent terms: is a developmental process involved in reproduction; is a cellular developmental process; is a meiotic cell cycle process; part of sexual sporulation resulting in formation of a cellular spore
Aspect: biological process
Evidence codes: IDA direct assay; IMP mutant phenotype

Genes annotated directly (2):
- eng2 (endo-1,3(4)-beta-glucanase): involved in, IMP PMID:19542306
- agn2 (glucan endo-1,3-alpha-glucosidase Agn2): involved in, IMP PMID:15194814; IDA PMID:17315266; IMP PMID:19542306
